Organism: Homo sapiens
Source: LncTarD

Positively regulated targets (1):
- SPNS2 (SPNS lysolipid transporter 2, sphingosine-1-phosphate): Lung disease, transcriptional regulation, inflammatory response(+); PMID 32866783

Regulator (lncRNA or gene): lncRNA-5657
